IXAZOMIB CITRATE
Homo sapiens, DGIdb

Targets (39):
- ADRM1 (ADRM1 26S proteasome ubiquitin receptor): inhibitor; ChEMBL
- PRB2 (proline rich protein BstNI subfamily 2): TTD
- PSMA1 (proteasome 20S subunit alpha 1): inhibitor; ChEMBL
- PSMA2 (proteasome 20S subunit alpha 2): inhibitor; ChEMBL
- PSMA3 (proteasome 20S subunit alpha 3): inhibitor; ChEMBL
- PSMA4 (proteasome 20S subunit alpha 4): inhibitor; ChEMBL
- PSMA5 (proteasome 20S subunit alpha 5): inhibitor; ChEMBL
- PSMA6 (proteasome 20S subunit alpha 6): inhibitor; ChEMBL
- PSMA7 (proteasome 20S subunit alpha 7): inhibitor; ChEMBL
- PSMA8 (proteasome 20S subunit alpha 8): inhibitor; ChEMBL
- PSMB1 (proteasome 20S subunit beta 1): inhibitor; ChEMBL, TdgClinicalTrial
- PSMB10 (proteasome 20S subunit beta 10): inhibitor; ChEMBL
- PSMB11 (proteasome subunit beta 11): inhibitor; ChEMBL
- PSMB2 (proteasome 20S subunit beta 2): inhibitor; ChEMBL, TdgClinicalTrial
- PSMB3 (proteasome 20S subunit beta 3): inhibitor; ChEMBL
- PSMB4 (proteasome 20S subunit beta 4): inhibitor; ChEMBL
- PSMB5 (proteasome 20S subunit beta 5): inhibitor; ChEMBL, TdgClinicalTrial
- PSMB6 (proteasome 20S subunit beta 6): inhibitor; ChEMBL
- PSMB7 (proteasome 20S subunit beta 7): inhibitor; ChEMBL
- PSMB8 (proteasome 20S subunit beta 8): inhibitor; ChEMBL
- PSMB9 (proteasome 20S subunit beta 9): inhibitor; ChEMBL
- PSMC1 (proteasome 26S subunit, ATPase 1): inhibitor; ChEMBL
- PSMC2 (proteasome 26S subunit, ATPase 2): inhibitor; ChEMBL, TALC
- PSMC3 (proteasome 26S subunit, ATPase 3): inhibitor; ChEMBL
- PSMC4 (proteasome 26S subunit, ATPase 4): inhibitor; ChEMBL
- PSMC5 (proteasome 26S subunit, ATPase 5): inhibitor; ChEMBL
- PSMC6 (proteasome 26S subunit, ATPase 6): inhibitor; ChEMBL
- PSMD1 (proteasome 26S subunit, non-ATPase 1): inhibitor; ChEMBL, TdgClinicalTrial
- PSMD11 (proteasome 26S subunit, non-ATPase 11): inhibitor; ChEMBL
- PSMD12 (proteasome 26S subunit, non-ATPase 12): inhibitor; ChEMBL
- PSMD13 (proteasome 26S subunit, non-ATPase 13): inhibitor; ChEMBL
- PSMD14 (proteasome 26S subunit, non-ATPase 14): inhibitor; ChEMBL
- PSMD2 (proteasome 26S subunit ubiquitin receptor, non-ATPase 2): inhibitor; ChEMBL, TdgClinicalTrial
- PSMD3 (proteasome 26S subunit, non-ATPase 3): inhibitor; ChEMBL
- PSMD4 (proteasome 26S subunit ubiquitin receptor, non-ATPase 4): inhibitor; ChEMBL
- PSMD6 (proteasome 26S subunit, non-ATPase 6): inhibitor; ChEMBL
- PSMD7 (proteasome 26S subunit, non-ATPase 7): inhibitor; ChEMBL
- PSMD8 (proteasome 26S subunit, non-ATPase 8): inhibitor; ChEMBL
- SEM1 (SEM1 26S proteasome subunit): inhibitor; ChEMBL
